Organism: Homo sapiens
Source: Harmonizome dataset GO Biological Process Annotations 2015
Set type: biological process

Genes (14):
GAS6, AXL, PDIA6, NR1H3, TGM2, TYRO3, MARCO, RARA, CD36, TXNDC5, ALOX15, MERTK, ITGAV, LRP1

Gene list: apoptotic cell clearance
The recognition and removal of an apoptotic cell by a neighboring cell or by a phagocyte. (Gene Ontology, GO_0043277)
Link: http://amigo.geneontology.org/amigo/term/GO:0043277
